# regulation of actin cytoskeleton reorganization (GO:2000249)

Organism: Drosophila melanogaster
Source: FlyEnrichr library GO Biological Process GeneRIF Predicted zscore
Set type: genes predicted for the term from their co-expression with genes already linked to it

Genes (49):
kto, ken, Rip11, Map205, jub, kibra, Pi3K68D, wts, AGO2, pds5, Dcr-1, aop, cmet, Vang, Uba1, Pi3K92E, clu, Nup98-96, loco, msps, Su(z)12, rin, Ge-1, hyd, mei-41,
pps, mld, Spc105R, wge, Sym, larp, Smurf, bel, Akt, Sos, Pak3, mop, rod, scny, Dp1, E2f1, SMC1, Bub1, hep, Klp10A, trr, pcm, cnk, Rok
